microRNA set: GO0009166 nucleotide catabolic process
Species: Mus musculus
Database: miEAA, miRWalk GO mature

microRNAs (4):
mmu-miR-301b-3p mmu-miR-124-3p mmu-miR-19b-3p mmu-miR-181a-5p
